Organism: Homo sapiens
Source: Harmonizome dataset GO Molecular Function Annotations 2023
Set type: molecular function
Association: gene-molecular function associations from curated gene annotations
Measurement: association by literature curation

Genes (10):
- ANGPTL3 (angiopoietin like 3)
- ANXA4 (annexin A4)
- ANXA5 (annexin A5)
- APOA2 (apolipoprotein A2)
- APOC1 (apolipoprotein C1)
- APOC2 (apolipoprotein C2)
- APOC3 (apolipoprotein C3)
- FAF2 (Fas associated factor family member 2)
- PDC (phosducin)
- SNCB (synuclein beta)

Gene list: lipase inhibitor activity
Stops, prevents or reduces the activity of a lipase, an enzyme that catalyzes of the hydrolysis of a lipid. (Gene Ontology, GO_0055102)
Link: http://amigo.geneontology.org/amigo/term/GO:0055102
